Gene set: NCI-H2087
Species: Homo sapiens
Database: Enrichr library DepMap WG CRISPR Screens Broad CellLines 2019
Set type: genes whose CRISPR knockout reduces the fitness of a cancer cell line
Resource: https://depmap.org/

Genes (397):
MT2A, AZIN1, PRP4K, FADD, LGALS9B, SH3GL1, DHX29, ARPC2, UMPS, POLE3, RPL26L1, SPG21, DAXX, AMBRA1, DTX3, TNS2, RAB7A, CDK5RAP2, STX4, PAGR1, PTP4A2, CYP27B1, CELF1, SGCE, B4GALNT1,
CEPT1, TPK1, BRMS1L, RANBP9, GPAT2, SLC25A1, PDS5A, ZNF174, ZDHHC7, PEX1, WASHC3, USP17L5, QRICH1, TLCD1, BRAT1, INO80B, CYP4F11, MLX, GOLGA8R, KRT83, TBL1XR1, SPTSSA, MARCHF9, KLF7, RAB11A,
OR4N2, ZSWIM8, WDTC1, OS9, GTF3C3, OPA1, VPS4A, RBM33, SLC4A5, ADAT3, DPM1, MSRB1, GGN, YTHDF2, DNAJC13, ARMH3, ACACA, KCTD10, BBLN, PRAMEF5, HCRTR1, BAZ1A, VPS52, TFPT, REXO2,
TEPSIN, SP2, TRIM49C, SREBF1, OR7G2, GPR137, AP2A1, CCDC6, SUDS3, ARHGAP11B, CEP97, MBNL1, USE1, UBE4B, KRTDAP, PAICS, FPGS, ACOX1, CWC25, KRTAP4-7, GMEB2, TAF1A, ZNF629, CLPX, CAPS,
GADD45GIP1, ELP4, KCNJ4, CA5A, WDR54, UCHL5, SLC2A1, ALG12, ENSA, PHF23, IMPDH1, NSRP1, DTX2, KIF2C, NGLY1, MED24, CAD, SLX4, H2BC15, ATP1B3, LTB4R, RPUSD2, H3C11, TMEM240, UBE2T,
PTDSS1, NXT1, GNB2, PGP, PEX14, SERF2, OVCA2, EEF1AKMT3, MED23, EIPR1, TGM1, ATP5F1A, CDCA3, ABT1, CCDC32, POLR1G, SLC25A28, UBE2Z, TSPAN31, CASC3, GET4, NPIPB6, EIF3J, DNAJB11, FASN,
METTL23, VPS16, VPS39, ARMC6, TRAPPC2L, REC8, FDX1, MYO18A, BRD1, CNTNAP1, AGAP2, ASF1A, TIPRL, BICDL2, MEAF6, MAIP1, WBP1L, SNRPB2, FBXW11, GLRX3, SRD5A3, KRT85, RFK, LSM10, JAK1,
OSBP, KLHDC8A, PRR30, TMEM208, ILK, SPDYE1, KMT5A, ZNF638, GDI2, GSTM3, ALG8, CLK2, INO80C, ARL8B, EAPP, SLC25A37, RRAGA, H2AC18, ENTREP3, RAB10, KRT86, MIB1, CLCC1, SLX1A, BCDIN3D,
H3-5, LINC02875, TAPT1, EXOC2, WDR91, MYCBP, ADSS2, COCH, DNAJA1, FOXL2, CAMLG, UXS1, ATP6V0A1, PRR22, BTAF1, WWTR1, PKP2, MYBPHL, PEX26, LIN52, MRPL23, PEX2, PDCL, INTS12, ANKS3,
NCOA5, BLTP2, AKR7A3, KRT17, ATP23, MED15, CSH2, MCRS1, CELA1, BRD8, CDH5, RPL22L1, NSD1, CSDE1, AVIL, ITGB7, VPS54, PCNX3, FAAP20, PRAC1, NPIPA5, WDR48, IGFBP6, SLC22A17, DDX39B,
ITGAV, PSME2, RAPGEF6, CCDC12, SLTM, RNF139, SLC38A2, CHTF18, H2AC14, DYNC1LI2, SOCS3, TRIP12, H2BC21, WDR59, SMARCA5, TSSK3, RAB18, SLC39A9, TNFRSF12A, CTDSP2, DIPK1A, MTHFD2L, PCDHA4, SLC38A11, AP1B1,
ESPN, BIRC6, H2AC7, KAT7, HK2, POTEH, VPS4B, DPPA3, GOLGA6L6, TWF1, SEPTIN9, RREB1, PMM2, ZP3, MIEN1, KLF16, SHOC2, MSL1, ATIC, SYVN1, ELOVL1, BNIP3, ANKRD11, SMARCA4, PRAMEF17,
DDX19B, OGFOD1, MEN1, DDI2, HTT, OGDH, TOX4, SLC26A10P, GOLGA8N, VCPIP1, MED16, MGAT1, ARPP19, PTRH1, EIF4E2, SPAG5, SUCO, ELOF1, LRWD1, CSAD, NRAS, GPI, YJEFN3, TMEM82, E2F3,
TIPARP, H4C15, GMEB1, ZNF133, SPINT2, RSAD1, FDX2, ZZZ3, KCNJ12, RIPK3, BOLA2, ZNF506, CTU1, PEX6, AP3B1, USP15, ZC3H11A, NBPF15, MMP25, CCNC, KIF18B, SIMC1, DDA1, RNF103, DNAJB6,
CPAMD8, KRT78, SEPHS1, BORCS5, RFFL, CARM1, ANKRD54, DERL2, SZRD1, BRAF, XRCC1, TSSK6, PROCA1, IPPK, OR10H1, NCOA4, ACLY, RBX1, TYRO3, GABPB1, AMY2A, RPIA, PRODH, FDFT1, SELENOW,
TEKT2, GNPNAT1, SYNCRIP, STAT3, TSC22D2, CENPP, SMAGP, CRAMP1, H2BC3, KRTAP10-9, SNAP29, ACTR5, RBM4, MAEA, GABPB2, FBXO42, KMT2D, CDK4, STN1, CYFIP1, CYB5R4, TMEM127
